Organism: Homo sapiens
Source: ChEA3 tissue library, brain
Content: genes co-expressed with the factor in samples of this tissue

Co-expressed genes (300):
SAA3P, RP11-69I13.1, ZBTB48, DUX4L26, WIZP1, LAPTM4BP1, DUSP2, OR5P3, ZNF221, CABS1, POM121L3P, ZNF488, RP11-113K21.1, RTP4, STK33, MCM6, GPR78, SVOPL, CHKB, LEAP2, EFCAB9, AC008074.5, ADAM15, DUX4L32, AC005517.3,
IPO9, KLRB1, OR5S1P, FSTL1, SPRY1, RP11-632C17__A.1, KRTAP13-2, RP11-397P13.6, RP11-432M8.12, SNRPEP10, ADGRA2, OR51A3P, SCARF2, XKR3, SLC25A5P4, SPARC, SAP130, ARID5A, RAD21L1, ARSA, CTD-3187F8.12, RP11-603B13.1, ESYT1, CDC42EP1, TPM3P4,
AL672296.1, TSPO, ZDHHC20P1, CD300C, NKAIN1P1, PIP4K2C, IGKV1-6, TIMP2, THEM7P, GCNT1, CCDC42, HSPE1P14, C1QL2, BSG, REXO1L6P, GHSR, TPP1, ELOA2, PRRX1, PDHA2, TMBIM6, HMGB3P4, COL5A2, COL23A1, EMILIN1,
SYT6, HUWE1, EFEMP2, COL9A2, CLCA1, RP11-24M17.5, ARL13A, CTD-2282P23.1, PPIB, RP11-632K20.8, ELOVL1, MATN2, PRKCSH, PALLD, P4HB, RRBP1, LAMB2, FBP1, COL1A2, EXT2, NTAN1P3, ACADVL, AL513122.2, ELK3, ATG2A,
DEFB1, SLCO4A1, WWTR1, RDH10, CD248, PLOD1, FBN2, ELOA3BP, LRP10, PDIA3, PBXIP1, GANAB, HLA-E, ANKRD53, COL11A1, RP11-101E5.7, ETV4, NYNRIN, FKBP10, CHPF, ABITRAM, WDR1, SEC61A1, SLC6A9, RP11-375N15.1,
LHFPL2, NUCB1, CTD-3105H18.4, TRIM28, RP11-434D2.10, GSN, GRN, NID1, OR2B8, ITGB5, PABPC4L, PDE8A, IGLVI-56, CALR, SERPINH1, SELENON, COL8A2, CLPTM1, RAVER1, LAPTM4A, CDCP1, GATA6, KLK6, COL14A1, OSMR,
SH3PXD2B, GJA1, LGALS3BP, PLOD3, LGR5, MFGE8, TNFAIP2, CD164, KIRREL1, GEMIN5, RHOC, TLN1, SEMA6A, LMF2, KLK1, FAM156B, ZYX, TMBIM1, LTBP3, GALNT10, EHD2, AC133141.1, FLNB, CLRN3, ADAM9,
TXNDC5, PLXNB2, RP1-130H16.18, MSN, TMEM87B, RP11-841C19.1, MXRA5, COL26A1, TEX261, PHACTR2, CTSD, MRC2, SLC44A2, COL3A1, LAMB1, APLNR, PLPP4, ENG, SHISA4, ARFGAP1, PMP22, FBLN2, CEBPA, CLIC4, TVP23BP1,
CCND3, RP3-468K18.5, COL5A1, GLIS3, HACL2, MYL6, LIMA1, RARG, INTS1, SYMPK, DUSP6, ETV5, COL4A6, MAMDC2, FAM187B2P, NLGN3, ITM2C, CSPG4, COL18A1, EDNRA, EIF4G2, ACTN4, SULF2, PLAT, H6PD,
RPS15AP10, SPRY4, RNH1, ACTBP7, VTI1BP2, SHC1, TIMP3, DDAH1, LTBP1, FURIN, FBN1, NKX2-1, DNMBP, MBOAT1, VASN, SLC17A9, TRAM2, RHOV, TRIM26, IL17RC, AGTR2, PFKL, ANGPTL4, GIMAP1-GIMAP5, PTPRM,
EPHB3, FLNA, PSMC5, RP13-977J11.5, KLF12, SEC16A, ZNF586, TAGLN2, SMOX, NDST1, ITGB4, PDGFRB, CH17-60O17.7, PTK7, HSPA2, UBAP2L, IGBP1P1, SORCS2, PARVA, ATF7IP, S100A11, CA12, PLXND1, RASL12, LAMC1,
GRAPL, TICAM1, HMCN1, SLC4A2, CHMP1A, SEMA3B, VCL, FES, PPP1R15A, LTBP4, IGKJ1, NINJ2, GPT, AC007325.2, TMEM256-PLSCR3, CTD-2045M21.1, TSC22D4, CTC-344H19.6, RASIP1, RP11-325K19.3, EPN2, RECQL5, HSD17B14, LASP1, PA2G4P1

Transcription factor: NFATC1 (nuclear factor of activated T cells 1)
